Organism: Homo sapiens
Source: Gene Ontology annotations
Aspect: molecular function
Evidence codes: EXP inferred from experiment; IBA biological aspect of ancestor; IDA direct assay; IEA electronic annotation

Genes annotated directly (1):
- SAMHD1 (SAM and HD domain containing deoxynucleoside triphosphate triphosphohydrolase 1): enables, EXP PMID:22056990; EXP PMID:22069334; IDA PMID:23601106; IDA PMID:24217394; 7 more

GO term: dGTPase activity
Catalysis of the reaction: dGTP + H2O = 2'-deoxyguanosine + 2 H+ + triphosphate.
Identifier: GO:0008832
Synonyms: deoxyguanosinetriphosphate triphosphohydrolase activity
Parent terms: is a triphosphoric monoester hydrolase activity
